Curated Gene Ontology annotations of one organism
Evidence codes: ISS sequence or structural similarity

mitochondrial inner membrane (cellular component, GO:0005743)
- MT-CYB (Cytochrome b): located in, ISS

Organism: Myotis riparius
